Organism: Escherichia coli K-12
Source: Gene Ontology annotations
Aspect: molecular function
Evidence codes: IMP mutant phenotype

Genes annotated directly (1):
- minE (Z-ring positioning protein MinE): contributes to, IMP PMID:2645057

Further genes annotated to more specific terms (1):
- grpE (nucleotide exchange factor GrpE)

GO term: ATPase regulator activity
Binds to and modulates the activity of an ATP hydrolysis activity.
Identifier: GO:0060590
Synonyms: ATP hydrolysis regulator activity
Parent terms: is a nucleoside-triphosphatase regulator activity
Child terms with annotated genes: adenyl-nucleotide exchange factor activity (1)
